Comedone
Homo sapiens, Harmonizome dataset DisGeNET Gene-Disease Associations

Link: https://www.disgenet.org/browser/0/1/0/C0221228
Set type: disease
Association: gene-disease associations curated from genetic association studies
Measurement: genetic association by data aggregation from genome-wide association and other genetic association studies

Genes (53):
BRMS1, LPAR6, DYNLL1, COL11A2, OTC, EGFR, EGF, ESR1, UVRAG, SET, HSPB2, CTSV, P4HA2, PSENEN, NME1, S100A1, KRT5, RPE65, LOC102723407, RASSF1, HSPB1, BRCA1, CCND1, PARP1, LGALS3,
TP63, INTS2, VWF, LOC102724971, BCL2, S100A7, FGF3, ERBB3, CD79A, S100B, ERBB2, NEK9, PGR, HPSE, IL1B, LIPH, CD274, CYC1, CKAP4, HSPB3, TXNIP, LRP1, THOC1, TP53, CISH,
KRT10, LGMN, DEFB1
